# enteroaggregative

Organism: Homo sapiens
Source: Harmonizome dataset GeneRIF Biological Term Annotations
Set type: biological term
Association: gene-biological term associations from literature-supported statements describing functions of genes
Measurement: association by literature curation

Genes (9):
- JUN (Jun proto-oncogene, AP-1 transcription factor subunit)
- HSP90B1 (heat shock protein 90 beta family member 1)
- NFKB1 (nuclear factor kappa B subunit 1)
- TLR5 (toll like receptor 5)
- THBS1 (thrombospondin 1)
- CD55 (CD55 molecule (Cromer blood group))
- CD59 (CD59 molecule (CD59 blood group))
- CXCL8 (C-X-C motif chemokine ligand 8)
- EGFR (epidermal growth factor receptor)
